Organism: Homo sapiens
Source: miEAA, miRTarBase mature

microRNAs (67):
hsa-miR-541-3p, hsa-miR-660-3p, hsa-miR-107, hsa-miR-4519, hsa-miR-3651, hsa-miR-6793-5p, hsa-miR-874-3p, hsa-miR-4323, hsa-miR-3158-5p, hsa-miR-34a-5p, hsa-miR-6769a-3p, hsa-miR-486-3p, hsa-miR-5193, hsa-miR-346, hsa-miR-877-3p, hsa-miR-1205, hsa-miR-656-5p, hsa-miR-212-3p, hsa-miR-93-5p, hsa-miR-519d-3p, hsa-miR-3609, hsa-miR-20a-5p, hsa-miR-3940-5p, hsa-miR-6886-3p, hsa-miR-3677-5p,
hsa-miR-5693, hsa-miR-4691-5p, hsa-miR-197-5p, hsa-miR-3184-5p, hsa-miR-20b-5p, hsa-miR-1306-5p, hsa-miR-654-5p, hsa-miR-1229-5p, hsa-miR-6721-5p, hsa-miR-6792-3p, hsa-miR-124-3p, hsa-miR-103a-3p, hsa-miR-4435, hsa-miR-3667-3p, hsa-miR-938, hsa-miR-4288, hsa-miR-106a-5p, hsa-miR-632, hsa-miR-3132, hsa-miR-122-5p, hsa-miR-106b-5p, hsa-miR-3943, hsa-miR-6749-3p, hsa-miR-6769a-5p, hsa-miR-423-5p,
hsa-miR-17-3p, hsa-miR-6769b-5p, hsa-miR-3157-3p, hsa-miR-1184, hsa-miR-92a-2-5p, hsa-miR-548ah-5p, hsa-miR-4796-3p, hsa-miR-493-3p, hsa-miR-4507, hsa-miR-155-5p, hsa-miR-377-5p, hsa-miR-6743-5p, hsa-miR-526b-3p, hsa-miR-5009-3p, hsa-miR-17-5p, hsa-miR-4688, hsa-miR-1224-3p

microRNA set: PEA15
